Organism: Rattus norvegicus
Source: miEAA, GO Annotations indirect mature

microRNAs (23):
rno-let-7d-5p, rno-miR-10b-5p, rno-miR-124-3p, rno-miR-133a-3p, rno-miR-134-5p, rno-miR-138-5p, rno-miR-140-5p, rno-miR-141-3p, rno-miR-145-5p, rno-miR-199a-5p, rno-miR-200a-3p, rno-miR-206-3p, rno-miR-21-5p, rno-miR-214-3p, rno-miR-25-3p, rno-miR-29b-3p, rno-miR-34a-5p, rno-miR-376b-5p, rno-miR-378a-3p, rno-miR-378a-5p, rno-miR-450a-5p, rno-miR-93-5p, rno-miR-9a-5p

microRNA set: positive regulation of neuron projection development (GO:0010976)
